Gene set: hmgb3
Species: Homo sapiens
Database: Harmonizome dataset GeneRIF Biological Term Annotations
Description: high mobility group box 3. This gene encodes a member of a family of proteins containing one or more high mobility group DNA-binding motifs. The encoded protein plays an important role in maintaining stem cell populations, and may be aberrantly expressed in tumor cells. A mutation in this gene was associated with microphthalmia, syndromic 13. There are numerous pseudogenes of this gene on multiple chromosomes. Alternative splicing results in multiple transcript variants. [provided by RefSeq, Jul 2014] (NCBI Entrez Gene Database, 3149)
Set type: biological term
Association: gene-biological term associations from literature-supported statements describing functions of genes
Measurement: association by literature curation

Genes (3):
MIR205, HMGB3, MIR206
